NF-YB10 (AT3G53340)
Arabidopsis thaliana, AGRIS AtRegNet

Confirmed direct targets, PMID 25533953 (3):
- C4H (cinnamate-4-hydroxylase)
- GUT2 (Exostosin family protein)
- IRX9 (Nucleotide-diphospho-sugar transferases superfamily protein)
